Set: B cell activation
Species: Danio rerio
Database: FishEnrichr library Phenotype GeneRIF Predicted zscore
Set type: genes predicted for the term from their co-expression with genes already linked to it

Genes (66):
- abrab (actin binding Rho activating protein b)
- adora2aa (adenosine A2a receptor a)
- aicda (activation induced cytidine deaminase)
- avpr1ab (arginine vasopressin receptor 1Ab)
- casr (calcium sensing receptor)
- cc2d2a (coiled-coil and C2 domain containing 2A)
- ccm2 (CCM2 scaffold protein)
- csf3a (colony stimulating factor 3 (granulocyte) a)
- cxcl11.8 (C-X-C motif chemokine ligand 11, tandem duplicate 8)
- cxcr2 (C-X-C motif chemokine receptor 2)
- cxcr4b (C-X-C motif chemokine receptor 4b)
- cyp19a1a (cytochrome P450 family 19 subfamily A member 1a)
- cyp21a2 (cytochrome P450 family 21 subfamily A member 2)
- dnaaf11 (dynein axonemal assembly factor 11)
- draxina (dorsal inhibitory axon guidance protein a)
- enpp1 (ectonucleotide pyrophosphatase/phosphodiesterase 1)
- entpd1 (ectonucleoside triphosphate diphosphohydrolase 1)
- fdx1b (ferredoxin 1b)
- fgf1a (fibroblast growth factor 1a)
- fgf23 (fibroblast growth factor 23)
- fgf5 (fibroblast growth factor 5)
- gcgrb (glucagon receptor b)
- gdnfa (glial cell derived neurotrophic factor a)
- gfi1ab (growth factor independent 1A transcription repressor b)
- ghsra (growth hormone secretagogue receptor a)
- gon4lb (gon-4 like b)
- grna (granulin a)
- hcrt (hypocretin neuropeptide precursor)
- ifng1 (interferon gamma 1)
- ifng1r (interferon gamma related)
- il1b (interleukin 1, beta)
- irf8 (interferon regulatory factor 8)
- kcnb1 (potassium voltage-gated channel subfamily B member 1)
- kcnip3b (potassium voltage-gated channel interacting protein 3b)
- lgals2a (galectin 2a)
- lhcgr (luteinizing hormone/choriogonadotropin receptor)
- lmo2 (LIM domain only 2 (rhombotin-like 1))
- lyn (LYN proto-oncogene, Src family tyrosine kinase)
- med10 (mediator complex subunit 10)
- mfng (MFNG O-fucosylpeptide 3-beta-N-acetylglucosaminyltransferase)
- mmachc (metabolism of cobalamin associated C)
- mpeg1.1 (macrophage expressed 1, tandem duplicate 1)
- mtf1 (metal-regulatory transcription factor 1)
- mul2 (mitochondrial E3 ubiquitin protein ligase 2)
- neurog3 (neurogenin 3)
- nphs1 (NPHS1 adhesion molecule, nephrin)
- nr5a1a (nuclear receptor subfamily 5, group A, member 1a)
- p2rx3a (purinergic receptor P2X, ligand-gated ion channel, 3a)
- pax3b (paired box 3b)
- pax4 (paired box 4)
- pax5 (paired box 5)
- pcdh15a (protocadherin-related 15a)
- pth1b (parathyroid hormone 1b)
- pth4 (parathyroid hormone 4)
- rac2 (Rac family small GTPase 2)
- reep6 (receptor accessory protein 6)
- rgs2 (regulator of G protein signaling 2)
- slc7a7 (solute carrier family 7 member 7)
- snx5 (sorting nexin 5)
- spi1b (Spi-1 proto-oncogene b)
- tafazzin (tafazzin, phospholipid-lysophospholipid transacylase)
- tfpi2 (tissue factor pathway inhibitor 2)
- tlr1 (toll-like receptor 1)
- tnfb (tumor necrosis factor b (TNF superfamily, member 2))
- tnfrsf1a (tumor necrosis factor receptor superfamily, member 1a)
- tnni1a (troponin I type 1a (skeletal, slow))
